# PMC10335677-pbio.3002161.s012.xlsx-MLL siRNA-Unnamed 1 KMT2A

Organism: Homo sapiens
Source: Enrichr library Rummagene transcription factors
Set type: gene sets mined from supplementary tables of open-access papers
Resource: https://rummagene.com/

Genes (16):
- MIS18A (MIS18 kinetochore protein A)
- CENPT (centromere protein T)
- SSRP1 (structure specific recognition protein 1)
- CENPI (centromere protein I)
- ZFAT (zinc finger and AT-hook domain containing)
- MIS18BP1 (MIS18 binding protein 1)
- TP53BP1 (tumor protein p53 binding protein 1)
- MEIS1 (Meis homeobox 1)
- CENPN (centromere protein N)
- KDM5A (lysine demethylase 5A)
- ATR (ATR checkpoint kinase)
- CD180 (CD180 molecule)
- AURKB (aurora kinase B)
- MYL4 (myosin light chain 4)
- CENPO (centromere protein O)
- CENPL (centromere protein L)

Study: PMC10335677
